# EKC/KEOPS complex

Organism: Homo sapiens
Source: Enrichr library Jensen COMPARTMENTS
Set type: proteins located in a subcellular compartment
Resource: http://compartments.jensenlab.org/

Genes (10):
LAGE3 TPRKB GON7 TP53RK OSGEP PRAME GLRX3 GLRX TWIST1 CUL2
